GOBP_ISOPRENOID_BIOSYNTHETIC_PROCESS
Mus musculus, MSigDB 2026.2.Mm, GO biological process

isoprenoid biosynthetic process

Exact source: GO:0008299

Members (40):
Acat2, Aldh1a1, Aldh1a2, Aldh1a3, Aldh1a7, Aldh8a1, Aox1, Ces1e, Coq2, Crppa, Cyp1a1, Dhdds, Dhrs3, Dhrs9, Dolk, Dpm1, Dpm2, Dpm3, Fdps, Ggps1, Hmgcr, Hmgcs1, Hmgcs2, Idi1, Idi2,
Lss, Mvd, Mvk, Pdss1, Pdss2, Pmvk, Prmt3, Rbp1, Rdh1, Rdh10, Rdh16, Rdh16f2, Rdh19, Rdh9, Rpe65
